Organism: Homo sapiens
Source: Enrichr library PFOCR Pathways 2023
Set type: genes read from a pathway figure of a published paper
Resource: https://pfocr.wikipathways.org/

Genes (9):
- TGFB1 (transforming growth factor beta 1)
- G6PD (glucose-6-phosphate dehydrogenase)
- PDPK1 (3-phosphoinositide dependent protein kinase 1)
- SMAD7 (SMAD family member 7)
- PMEPA1 (prostate transmembrane protein, androgen induced 1)
- SMAD2 (SMAD family member 2)
- G6PDX
- FN1 (fibronectin 1)
- SMAD3 (SMAD family member 3)

Gene list: PMC3808414 F8
Study: PMC3808414
